# TSHZ1 (teashirt zinc finger homeobox 1)

Organism: Homo sapiens
Source: ChEA3 tissue library, cervix
Content: genes co-expressed with the factor in samples of this tissue

Co-expressed genes (300):
MAP1B, CTTNBP2, DPYSL3, PRUNE2, DACT1, RPS6KA2, GPRASP2, AASS, KCNT2, EPS8, MFAP5, EVA1B, SSC5D, PARVA, SLC2A12, SEMA3C, HSPB2, AGTR1, VIM, AXIN2, SNAP91, PLCXD3, EVX2, NFATC4, HOXA13,
MKX, PALLD, PLXDC2, CLIC4, HTRA1, KANK2, TEK, TMEM132D, APBB1, MYZAP, GRIA3, DPP4, TIMP2, AMOT, ETV1, COL14A1, RSPO1, NEFM, PDZRN3, RXFP1, HPSE2, PTGFR, THY1, FBLN5, PTGER2,
GREM1, HYDIN2, CALD1, LRFN5, TMEM252, TAC1, CNRIP1, LOX, SGIP1, LRCH2, TMEM35A, FIBIN, CADPS2, GPNMB, NR2F2, ALDH1A2, PCDHGA3, RBM24, SNX9, DIXDC1, SHISA4, NR2F1, PCDHB5, PRR16, SHISAL1,
NDN, XG, LIMS4, CTSK, TMSB15A, PLPP4, FAP, BACE1, ARHGAP24, RNF144A, PCDHGB4, RSPO2, CDH13, TMEM204, SC5D, LUM, OLFML3, ZC2HC1A, TPST1, ZNF521, PCDHGA12, COL6A3, SFRP1, FRZB, CDH11,
TENM4, HEPH, PBXIP1, NLGN1, DCAF12L2, TMEFF1, B3GALNT2P1, BRINP1, CYS1, DOK5, LOXL1, TCEAL7, ARMCX3, LRRC17, GNA14, SGCD, ADCY8, COL21A1, MGP, ACSS3, SPON2, CSRNP3, ZNF804A, STON1, EDA2R,
COL24A1, CTSO, CSDC2, PCDHGB7, ITM2C, PKIG, MAP1A, LTBP2, MTCL3, PDGFD, TMOD1, USP9YP21, CHRM2, CDO1, SNCAIP, RGL1, MMP2, PTGES3P1, AKAP19, ADAM12, NAP1L3, ATP8B2, MDFIC, SELENOP, UBL3,
ADAMTS7, GSN, CORO2B, PTN, MOXD1, STMN2, CTHRC1, PCDHB7, TMEM215, CRYAB, HOXD13, METTL24, EMILIN1, BOC, NPR2, C1QTNF5, RCAN2, MITF, SAP30L, MMP23A, SPOCK1, RNF11, KCND2, SPATA18, RP11-578F21.10,
TMEM200A, TRPC3, COL1A2, MEGF10, BMERB1, DCN, PLSCR4, PCDHA6, KIAA1755, PCDHGA4, ADGRL4, NIPAL2, PCDHB4, ZCCHC24, ST8SIA2, BEND6, PAMR1, KCNK2, PNMA8B, SPHKAP, PLAAT5, RP11-578O24.2, DDAH2, BCL2L10, FAM162B,
SV2A, FGF7, TRPA1, THBS2, VAT1L, HSPB6, GEM, FNDC4, TCEAL2, FBXO32, MFAP4, CLDN11, ISLR, TCF4, PRSS35, IL33, PCDHB3, GAS1, CCDC178, HMCN1, HS3ST5, GNG8, DACH1, RP11-798K23.5, WT1,
ZEB1, GSC, MDK, LRRN1, POSTN, ADAM33, MAPK10, ANO10, TWIST2, PCDHGA11, ASTN1, MAGEH1, C1orf21, WNT2, ADGRL2, TSPAN9, TCEAL5, HOXD12, CPXM1, CDK19, PCDHGB2, MMP16, MXRA8, MEX3B, MRAS,
TEAD2, CYBRD1, PCDHGB3, SERPING1, FMOD, C1QTNF7, PCDHGA2, IL17RD, COL6A2, C14orf132, SPOCK3, SULF1, SESN3, H2BW2, RECK, CD248, ZNF532, LOC100421166, PRRX1, ALDH1A1, ADAM23, PCDHA3, DIP2C, WBP1L, ANK2,
GTF2A1L, PCDHA8, TRHDE, CD99, COL6A1, CYP39A1, CEMIP, DNAI3, ARMCX1, ZNF502, HSPB2-C11orf52, AC026369.1, SLC7A8, ESR1, FAT3, RBMXP4, NYNRIN, GNG11, KIF3C, KIDINS220, MICAL1, EFEMP2, TSHZ3, AEBP1, RET
